osteoblast differentiation
Gallus gallus, Gene Ontology annotations

The process whereby a relatively unspecialized cell acquires the specialized features of an osteoblast, a mesodermal or neural crest cell that gives rise to bone.

Identifier: GO:0001649
Synonyms: osteoblast cell differentiation
Parent terms: is a cell differentiation; part of ossification
Child terms with annotated genes: osteoblast fate commitment (1); osteoblast development (4)
Aspect: biological process
Evidence codes: IBA biological aspect of ancestor; IEA electronic annotation

Genes annotated directly (3):
- BGLAP (bone gamma-carboxyglutamate protein): involved in, IBA; IEA
- MYOC (myocilin): involved in, IBA; IEA
- BMP2 (bone morphogenetic protein 2): involved in, IBA

Genes annotated directly: involved in, IEA (32):
- A0A8V0XYB6
- A0A8V0YYM3
- ATVR1 (serine/threonine-protein kinase receptor)
- BMP4 (bone morphogenetic protein 4)
- BMP7 (bone morphogenetic protein 7)
- BMPR1A (bone morphogenetic protein receptor type 1A)
- BMPR1B (bone morphogenetic protein receptor type 1B)
- BMPR2 (bone morphogenetic protein receptor type 2)
- COL1A1 (collagen type I alpha 1 chain)
- CTNNB1 (catenin beta 1)
- CYP24A1 (cytochrome P450 family 24 subfamily A member 1)
- DLX5 (distal-less homeobox 5)
- EPHA2 (EPH receptor A2)
- FHL2 (four and a half LIM domains 2)
- FIGNL1 (fidgetin like 1)
- GDF10 (growth differentiation factor 10)
- GLI1 (GLI family zinc finger 1)
- GLIS1 (GLIS family zinc finger 1)
- IGF1 (insulin like growth factor 1)
- IGF2 (insulin like growth factor 2)
- IGFBP2 (insulin like growth factor binding protein 2)
- IGFBP5 (insulin like growth factor binding protein 5)
- LGR4 (leucine rich repeat containing G protein-coupled receptor 4)
- MAPK11 (mitogen-activated protein kinase 11)
- METTL7A (methyltransferase like 7A)
- NOG (noggin)
- PANX3 (pannexin 3)
- PTPRB (protein tyrosine phosphatase, receptor type B)
- RUNX2 (runt related transcription factor 2)
- SFRP1 (secreted frizzled related protein 1)
- SMAD5 (SMAD family member 5)
- WISP1 (WNT1 inducible signaling pathway protein 1)

Further genes annotated to more specific terms (5):
- PTHLH (parathyroid hormone like hormone)
- LIMD1 (LIM domains containing 1)
- SH3PXD2B (SH3 and PX domains 2B)
- TNN (tenascin N)
- A0A8V0X5B8
